Organism: Homo sapiens
Source: ChEA3 tissue library, fibroblast
Content: genes co-expressed with the factor in samples of this tissue

Co-expressed genes (300):
AC005488.11, CMB9-14B22.1, RP11-69I13.1, TAS2R50, RPL9P16, RP11-57A24.2, RP11-190A12.7, CTD-2375G15.1, ZNF300P1, RP11-444B24.2, RP11-356O24.1, RP1-232L24.2, EIF4BP1, RP11-18M17.1, AC006014.8, RP11-680E19.2, HMGB3P8, RP11-548K12.9, RP11-257I8.1, RP13-565O16.2, RP11-33I11.3, RP11-307F22.2, MTND5P14, PTP4A1P3, RP11-169K17.2,
SNRPCP1, AC003045.1, GTF2IP9, ETV1, ZNF416, PRAC1, H2BC16P, CAPN13, CCDC184, RP11-468H14.1, GOLGA8VP, RP11-548K12.4, ATP8A2P2, CTD-2325K12.1, VSIG8, ZNF735, ASLP1, BNIP2, AMY2A, SNX2, RP11-449H3.1, RP11-30L15.4, TMTC4, PTEN, RORC,
PDE4D, FBXO39, RPL7L1P13, RP11-509P12.1, PPP2R3C, EFCAB7, MTCO2P16, TRAPPC8, ORC2, ZC2HC1A, RPS6KB1, RPL7P61, MOSPD1, FAM171B, AC006077.4, FNIP1, SLC26A5, ARHGAP12, NECAB1, MTATP6P16, RP11-46I8.1, PRAC2, RLIM, PTCHD4, ZNF146,
PIP5K1P2, TTC33, EAF1, EXTL2, RP11-421N8.1, MRTFB, FAXC, XXBAC-B476C20.11, PABPC1P3, SOX4, MATR3, BCAS2P2, HNRNPH2, ZNF529, ZSCAN16, CARNMT1, RPS20P33, ZNF701, CFAP91, CSNK1G3, CTC-559E9.13, FBXO3, GOLGA6L6, RP11-749H20.3, CIMAP3,
RPS24P7, CNOT7, CCDC112, NT5C3A, DHRS9, PSMD10, RP11-367J7.4, RGS17, PMPCB, SRP9, ZNF675, RNF13, RPL23AP58, RP1-102E24.1, SF3B1, MTND4P14, RP11-539G18.1, MTPAP, ZNF610, PACRGL, LYPLA1, AC066692.3, GGN, AK6, BRWD1,
PPM1D, ZNF776, FDXACB1, RP11-23F23.3, C11orf58, TIGD6, CD58, RP11-390P2.2, ZNF790, ZNF345, ZFAT, RMND5A, APOOP1, ESD, PDCD10, PSMA3P1, SDCBP, SUB1, SMPD4P1, GPBP1, REV3L, MKS1, SMIM8, RP11-565J7.1, RAE1,
GPR180, PPP1R21, C5orf15, ATP6V1A, COX5BP2, ASB9P1, POT1, TSC22D1, MSH3, RP11-510I6.3, FAM86HP, TADA1, ZNF683, NCBP2, CNBP, LSM5, WDR41, CTD-2566J3.2, TAF1A, RNF5, GOLGA2P5, PPIL4, BECN1, AASDHPPT, CNN3P1,
TBCC, DENND6B, CFAP206, PABIR1, TENT2, SFT2D3, KCNJ2, SMU1, ZNF285, EID1, RARS1, TFPI, ZNF134, ZNF22, FBXL20, TRPT1, SCN2A, TLK1, UBL7, STAG3L4, H3-3B, CCDC144BP, RP11-346C16.1, RFFL, UBE2Q2,
RP11-573D15.1, PPA2, C5orf22, SEPTIN6, WDR75, CNOT10, PUS7L, RP11-14C10.2, TCEAL1, ATRX, MRPS35, CRYZ, WDR48, PLD1, KARS1P2, HMGB1P4, ZNF608, APPBP2, CEP192, CYB5D2, TMEM14EP, PAIP1, MRPS30, RAPGEF6, RP11-106E7.1,
GLMN, TMEM67, HNRNPH1, SS18L2, EFCAB6, PSMA4, NMI, PSMA2, HCG4P8, COQ5, MRPL1, BOLL, SPATA2P1, LSM1P1, ETFRF1, SF3B6, STAT4, RRAGB, HSD17B2, COMMD10, RTCB, CTD-2210A23.1, ADAMTS7P4, FBXL5, RPL7L1P4,
FKBP7, MGAT4A, MCEE, LDHB, FKBP6, NUDT21, ATP5F1A, FTH1P26, LRRC37B, AC010980.2, UBB, SCFD1, COX15, LGALS3, DET1, CEP57, CEP85L, PPP6R3, HBS1L, CHCHD2P3, ZNF585A, DNAAF2, MINPP1, ASF1A, SCAPER,
BLCAP, SMIM19, RPL32P29, USP47, RICTOR, YTHDF2, TCEAL8, ABCA1, CTD-2037K23.1, CTD-2302E22.1, APPL1, ZNF708, CPSF6, DTWD2, PSMA1, TUT1, TRAPPC3L, HSD17B7, N4BP2L2, PHF14, NDUFA5, NPM1P51, SH2D1A, PRDX2P2, TPTE2P5

Transcription factor: ZNF184 (zinc finger protein 184)
